Organism: Homo sapiens
Source: Enrichr library huMAP
Set type: proteins that physically interact with the named protein or belong to its complex
Resource: http://proteincomplexes.org/

Genes (102):
RPL36AL RPL7A MTHFD1L RPL30 NPM1 TSR1 RPL3 SLC25A5 RPL27 RPS8 RPS9 RPS15 SLC25A6 IGF2BP3 RPL8 RPL18A RPS26 RPS27 RPL13 DDX47 RPL15 NUCLEOLIN RPS16 PES1 RPL27A
RPL13A RPS3 RIOX2 EEF1A1 PABPC1 IGF2BP1 NPM3 RPL18 RPL11 RPL35A SERBP1 RPS13 RPL39 RPL22 SKIC3 RPL6 HNRNPU RBM34 RRP15 RPS3A RPS29 EIF2S1 RPS10 RPL4 FAU
RPL31 RPS12 RPS25 RPS11 RPL24 EBNA1BP2 RPL14 RPS4X PWP1 RPS14 UBA52 RRBP1 RACK1 RPL3L RPL26L1 TRMT112 EIF1AX YBX3 RPS6 NAT10 ATP5F1A RPS5 RPL10A RPL34 RPL37A
RPL35 RPL36 RPL12 RPF2 RPS23 MPG RPL9 RPL26 RPS19 SND1 NAP1L1 RPLP0 RPL23A RPL10 RPS20 YBX1 H1-4 SLC25A3 RPL21 RPS15A RPS18 RPL23 ZNF622 EEF1G RPL7
NAP1L4 G3BP1

Gene list: RPL32
